ChIP_CNOT3_19339689
Homo sapiens, Harmonizome dataset ESCAPE Omics Signatures of Genes and Proteins for Stem Cells

Study: PMID:19339689
Set type: PubMedID
Association: gene-PubMedID associations by PubMedID of publication reporting gene signature
Measurement: association by data aggregation

Genes (1452):
SNAI1, RPTOR, CCDC187, CPSF4L, PSAT1, DGKZ, CIB1, CSNK1D, ZBTB32, DSTYK, MTARC2, ORC6, RCN2, MRI1, HYAL2, CLK1, KLF5, RECQL, TMCC2, S100PBP, DFFB, MGAT3, BPNT2, AMBRA1, SLC16A3,
FAM241B, ZNF536, TBXA2R, NUDT19, CES3, ENOPH1, ENKD1, TIMM50, P3H4, TYRO3, TNFAIP2, INSM2, LMX1A, SLC10A7, PALM2AKAP2, GAS2L1, PRPF6, RAB23, H2BC3, SCAMP1, MRPL57, PM20D2, HSDL1, SMARCB1, ERI1,
SPTAN1, RB1CC1, NPTXR, TARDBP, UGGT1, STAM, RPS8, ACTG1, TOMM40, CCNE1, ARPC5L, LETM1, HMGN1, GTF3A, ARL1, CKAP2, SLK, RBM38, PPP3CC, WAS, ANKRD17, DZIP1L, SSU72, TRAPPC14, ST8SIA5,
TSSK6, RFK, FAM76B, SLC25A11, ARGLU1, RPL7A, SLC15A4, CPNE2, NELFE, RAB27B, CD320, ZBTB1, RPS19, POP5, MED25, RFNG, UBE2G2, UBE2K, PTGES2, PTPN6, PACS1, SLC19A2, PRKAR2B, UBALD2, CDK11B,
ADCY2, MAP2K2, TMBIM4, HEATR3, GATC, CNIH3, PTPN2, SENP8, PSMD7, ZCCHC9, PPM1G, EPC1, ARF6, COL15A1, SNRPA1, PSMA4, PCDHB11, TCF7, MATR3, ABHD5, PPP1R14B, CNOT7, DTX4, FNDC3B, TXNDC16,
FBLN1, STK38, GSTCD, ADAMTS2, TCF3, ST14, SOCS2, PTPN5, ENO3, RRP1B, PPIL3, MRPL12, VAMP5, H2AC8, TRIM59, BCL11B, H1-1, CNOT11, TTC14, SPON1, ZNF12, TBC1D24, TUSC2, LRRK2, NOTUM,
NOL3, ITGAV, MECR, PAIP1, PCDHGB4, FBXL4, VDAC2, SRRM2, CCDC12, DNAJA1, RIOX1, FAM185A, STAT3, MIEF2, AMER2, YWHAB, THAP2, TSR3, PDCD6IP, STRN, SHISA4, LOC100652824, NIPSNAP2, SAP130, TPK1,
NUP188, XPO6, EFTUD2, CHST8, EXOSC8, EEA1, SH3RF1, ALKBH4, CASP14, FSTL4, SURF2, NADK, RPL7, CCDC177, ZRANB2, BCL11A, OVOL1, ODR4, P4HTM, GNPDA1, RPL5, FKBP10, SLC30A5, VSX1, FASTKD5,
H2AC12, RNASEK, BNC2, ERO1B, TOMM20, NRG3, SLC37A1, NDRG3, SOX11, NOP2, NFYC, ID4, DEFB114, MTHFSD, KRIT1, SOD2, ZCCHC3, KCTD5, ZC3H7A, MRPL49, MTX2, PIK3IP1, OSR2, MTRES1, H2AZ1,
ATXN7L2, TSNAX, CDC50A, TNFAIP8, SNTB2, MPPE1, ZNF668, EXOC2, ANKS1A, PPM1E, ARIH1, ZNF48, CMTR1, CUL5, RPS20, RASIP1, HHAT, DUSP26, H3C10, SCYL3, RCAN2, RWDD1, EIF4A2, MAP1LC3B, H3C6,
GAS1, AAAS, KIF13A, MRE11, GBA2, PHACTR4, SLC16A14, NIPBL, GTF2A2, HELLS, TAF11, NUP98, FDX1, FZR1, PDLIM2, PIP4K2C, SERTAD1, TMEM62, TCF12, H2BC4, DOCK7, PFKFB3, RADIL, CXXC4, PBX3,
ST3GAL4, MRPL48, SPRED1, LOC646862, DCTD, TMEM11, NCKAP5L, ARF4, TM2D3, CHCHD1, TOR1AIP2, ZBTB22, ZNF106, POLR2H, CDS2, PTHLH, TMED10, DNASE1L2, VEZT, PEX2, PCMT1, HHEX, TTC7A, CD83, TRA2B,
BNIP2, SLC7A7, MAN2B1, ZMAT3, U2SURP, DENR, RBM39, NHLRC1, AKAP1, ASB6, DNAJB4, SH3GL1, RAI14, KHSRP, UBE2O, KLHL21, TESMIN, H3C8, TEF, FERD3L, ALOXE3, POMT1, MIMS2, SP5, LIPT2,
FANCM, YARS1, ADRM1, IL16, CAPN7, SFRP2, MOB1B, TMPO, ADPGK, C18orf32, MTMR9, TBCK, PCDHA5, NOL4, COA8, NES, HOXA3, SYCP2, ETV6, AMPD3, TAPBPL, CHST2, AKAP10, ZFP3, CBLN1,
PLCB3, SEPHS2, GSC, PID1, TLX3, SLC2A8, H2BC7, ITFG1, ORMDL3, UBQLN1, WDR83, PTCD2, ROCK2, FKBP3, GDF1, MSH6, TRMT112, PCDHGB7, GSDME, PSMA3, NBR1, TACC2, PCDHGA8, FAM171B, PAPOLB,
IPO9, DNAJC8, TLL1, VCF1, CYTH1, H2AX, TIMM21, TCP11L2, KLF13, TACO1, RNF24, MAP3K6, BRCA1, UMPS, TMED5, HOXD10, NFASC, PPP1R35, LSM6, ILKAP, CBFB, TBC1D9, CD3D, DAXX, NR4A2,
GSPT1, DRC9, ZDHHC20, GARS1, ZNHIT2, WDR41, SLC35A5, LRRC24, RPA1, BACC1, FRMD6, PTEN, KLHL28, ADRA2C, ING1, EIF5B, H2AC6, P4HB, DSTN, ANKRD37, TM2D2, POLR1D, DUS3L, UNC119, TRIM7,
SLC36A4, RELA, AP5B1, VAC14, SNX9, JUND, MYBL2, WNT5A, AIMP1, KRT25, UNG, H2BP2, SFN, PPIB, SLTM, RBKS, MYPOP, CHMP2A, TMEM229B, SMIM14, CNNM2, TSLIG3C, ARC, H4C14, SARAF,
WDR75, CD247, HMGXB4, RBM7, NPTX1, ECEL1, ZNF277, FOXD2, HINT2, NLRP10, METTL26, PLEKHM3, NFAT5, TMEM245, VPS37A, PAX2, ECH1, ZNF416, APLN, EIF3H, ACSL3, PLEC, WDR47, PCGF2, MTHFD1L,
ERGIC2, KLHDC8A, SLC11A2, GTF3C1, RNF149, GBX2, KLHL31, SLC39A6, WRAP53, GFRA4, B4GALNT3, PDSS2, KLHDC4, ISCA1, MUS81, H1-5, OPRD1, BABAM2, C12orf57, DCLRE1A, CFAP20, FGF18, ACOT12, HNRNPDL, MTNAP1,
DHDDS, DNAJC19, CHGB, JOSD1, CCN2, COX6A1, ITGB4, DNAAF19, LIX1, WNT10B, H3C2, USP10, SLC18A1, COX14, B3GNT1, B4GALT3, RNF4, DCTN6, DNER, NDUFAF3, RNF2, ZNF398, DIPK2A, CCDC88A, KHDRBS1,
QRFPR, PRDM16, BCLAF1, ASB8, PTMA, TCAM1P, BAG5, RASL10A, ZDHHC5, PRR3, B3GNT9, OGG1, RPL17, TMEM54, YTHDF2, POU4F1, CREBL2, KANSL2, PLXNC1, SRM, FASN, STAG1, RBMS2, TNFRSF21, CUL2,
ZBTB25, ARMC9, BTBD6, H2BC17, CPNE1, SCRIB, DVL1, SIVA1, MAP6, KCTD3, LIG4, TMEM131, COL27A1, PGLS, PTPN9, JAK1, PTPN3, GMPPB, DNAH5, GMEB2, SUB1, GPRC5C, ZDHHC1, POFUT4, TWIST2,
TXNDC9, ARHGDIA, MBLAC2, RPS17, STK17B, ACOT2, HUNK, CFL1, HPDL, EPB41L5, ELOVL1, FBXO8, THAP4, EPHB2, GDF6, CTRL, MCRIP2, COXFA4L3, MTUS1, ELP2, MPND, NSFL1C, ROR2, NCBP1, PLK4,
SCARF2, TAF12, COQ8B, NOG, MCPH1, TMEM179, ATG16L1, STAM2, PPP6C, SLC25A51, CA5A, FAM13B, CLCN2, CPE, CIAO3, UBE3A, SECISBP2, NPTX2, KCNMB4, PTCD1, PKD1, P3H1, MAP3K21, CACYBP, DYNLL2,
PPIA, CCDC69, ROCK1, H4C11, MCHR1, HECW2, CA7, NSMCE3, INSM1, NUP43, CHERP, MEDAG, KLRG2, IFFO1, RAB10, CD3G, HCCS, HSD17B8, TRIM27, SPOCK2, RAB1B, TXN, CEP57, NDUFS5, TAL1,
NUMA1, YARS2, GALNT3, MICU2, XKR7, TRMT2A, STAP2, LTB4R, LMO2, TRADD, COL18A1, PPP4R3A, PGR, RPL28, SPMIP3, HSPE1, SNX4, ALKBH2, C1orf50, FAAP100, MAP3K4, KANK4, FOXS1, MCM7, MIEF1,
PFN1, IGSF21, ADRB2, ARVCF, MARS2, YAP1, AANAT, IER5, SSBP4, PITHD1, KCTD18, ADCY7, NUP62, VPS36, DENND2D, NKX2-1, KMT2B, ATF5, ZDHHC14, SEH1L, ZNF202, BMPR2, SMAD7, GNPTG, NCAM1,
LYSET, ZBTB44, UTP23, ANTXR2, ATG4B, H2AC7, GSE1, COMTD1, MPLKIP, H3C11, IGSF1, RGP1, LDLRAP1, TRIM39, MRPS7, TAP1, RXRB, MIXL1, PITPNB, SCN3B, GGA3, SESN2, DNM1L, CYP2S1, SAMD10,
ENPP4, RABEPK, GABRA5, OAS1, PGF, PRSS8, GP1BB, MYO5A, MYO10, SP8, FOXO1, SUGP2, PIGY, ZMYND19, SLC7A1, FMNL1, NSG1, C3orf70, RAVER2, SERF1A, RPS2, CATSPER2, CD151, UBE2L3, RPH3AL,
ACOT1, CAMK2B, PRKCZ, ONECUT1, FLII, TIPARP, NEBL, IL17RC, TP53, WIPF1, HSPD1, SMIM15, SVIL, CRY1, PTDSS2, CASP9, GRHL3, MTVR2, NRXN2, NANS, MSN, H2BC14, NTNG2, PTPRG, FUBP1,
VARS2, ATG3, CDKN1B, PRKAB1, ERCC6L2, UBE2T, RNF151, LMLN, NAGS, MED22, NAV2, MYOZ1, SLC25A10, NOL7, LRRC58, FUBP3, PTPN12, INTS12, SOCS4, TOMM22, CERS1, PRELID3B, PLOD1, CDCA4, TUBB3,
COL4A2, SLX9, PER2, ADPRS, COL16A1, NAT8, SOWAHD, CORO6, PHYHIPL, SETDB1, FKBP5, MCOLN1, FAM78A, FBL, DERL3, GORASP2, PAPSS1, ATAD2B, SLC27A2, IFIT2, MAPK1, TMPRSS11E, CEP135, UBXN2A, RANBP2,
H4C3, CYFIP2, SNX5, ANGPTL1, TAS2R31, TMEM192, PCDHB12, RHOT1, H2BC11, H2AC13, SLC25A29, COQ2, CHAF1A, TRIM26, RCC1, ZNF35, LPAR3, ALKBH5, ZKSCAN5, OPN3, CD164, CMTM8, GTPBP1, LONP1, INKA2,
RAB20, EPRS1, MTMR4, CMTM4, NOTCH2, ANO6, TSPAN4, NCBP2, CRYBA1, RHEB, SMPD1, CNOT2, NDUFA6, TOP6BL, THOC5, SGF29, CPSF4, TMEM168, CALM3, COX5A, CDH1, SLC51B, MAP3K5, PSMB9, ALAS1,
CABP7, BOP1, RXFP2, MTF2, ZFC3H1, RBM6, UBOX5, IBA57, DNA2, ARMC7, XYLT1, YY1, H3C1, DESI2, NR1D2, C19orf53, NGFR, KHK, PTPRE, C20orf96, PREP, PAK1IP1, NCOA5, VRK2, MGME1,
ESYT2, POGLUT1, AJUBA, SMYD2, USP16, MAFG, KAT2A, BMPER, CNBP, CCNL2, IQSEC3, ZPR1, E2F5, DENND1A, ATP6AP2, PDXP, USP38, DOHH, FOXF1, ZNF786, NKX2-4, SEMA6C, PDIA3, POMGNT2, CCDC124,
HMGA2, BRMS1, SAP18, MESP2, WNT9B, THBS4, ZNF445, H3C7, ABHD1, UBE2G1, NRARP, PRPF40B, VWA2, CABLES1, HOMER1, FOXQ1, SINHCAF, RYBP, COLGALT2, TXNRD3, ACOT6, MOCOS, TRAPPC5, PCDHB13, FARSA,
KIN, FAM174A, SHE, THEM6, ZNF706, SUMF1, EIF3M, PACC1, BRICD5, CDC5L, HPS6, ANKRD54, ERAL1, PLPP6, PCDHGB5, ADD3, DALRD3, DNAJC1, ITPKC, SPART, RASA3, NDUFA13, TPM4, MYO5B, CNN3,
RAD23B, ATP5IF1, MIER1, CLDN3, ALG5, RASGRP1, DSG2, SNAP23, FAM219B, VPS26B, ATP6V1B2, LIMK2, DMBT1, HSD17B4, MRPS26, KNDC1, OTX1, HOXA5, RANBP1, ARRDC2, MIA3, PKHD1, RNPEP, MRPL32, IRAK3,
MRO, KCNQ1, ABTB2, POLE, ARL8B, MAT2A, DNAJC2, CLOCK, MAP2K5, EDC4, RAB33B, PPM1K, CTU1, ZNF428, B3GALT6, SLC9A8, TPR, BCOR, CD36, DNAAF1, RING1, RABL6, CCT6A, IKZF3, COPG2,
IFRD1, H2BC12, NEUROG2, MISO1, LRRC40, WASF3, ITGB1, PABIR1, TXNDC11, APLP2, ACTB, NCAPD3, B4GALT1, HNRNPAB, GNA14, SART1, ENO1, SLC5A11, NKX6-2, PRMT2IP, RDH10, NENF, IRX6, SPAG8, TPRKB,
SYNM, RPL32, ZFAT, ABLIM2, TMEM70, ATP10A, SDK2, IMPDH1, PSMA2, MMP15, CEP68, FBXO46, AGPAT2, TOR1A, LNX2, KIF22, NHLRC2, SLC22A3, TRIM65, ANKIB1, HMCN1, STK25, KLF4, SUOX, ESRRA,
PSMB3, HS6ST1, NDC1, EIF3F, TIPRL, SLC5A2, TYW2, SASH3, NLRX1, ADAMTSL4, H2BC9, DARS2, SCCPDH, CBX8, KIF26B, LRIG2, EARS2, TMEM106C, ARV1, RAB6A, AKR1B1, VPS35, ZFP36L2, KIAA2013, USF2,
H2AC4, LRWD1, LURAP1L, ROGDI, SOX1, ISL2, HSF1, PHKB, NRTN, PIGP, DGAT1, MBP, IDH2, DUSP15, PSMC2, BRCA2, WBP1, SYT10, CEP78, FLT3, AFG3L1P, DLX3, LRTM2, EMILIN1, LMNB2,
UBR1, CHIT1, NATD1, DPP8, PAQR9, CCSER2, TLE4, HSF4, FOXA3, CYP2R1, KPNA2, SEZ6, DOCK4, CCDC18, MTDH, TBK1, DNAJC5, BANP, OLIG1, RAF1, TSN, DIAPH1, SETD5, SARM1, HOXD8,
SMO, GCAT, MSI2, HYCC1, H4C16, WRNIP1, WDR20, FBXL7, AAGAB, SRA1, HOPX, MZB1, FGF3, DOLPP1, GGA2, CYLD, ARMC6, SKI, ZBTB46, GOLT1B, RPL35, RBMX, H4C4, NIF3L1, MMAA,
CALM1, HS3ST3B1, CREB1, ZNF655, PRELID3A, INTS8, DGCR8, PCDHGA9, PDIK1L, RNASEH2B, ZNF438, H1-0, PRDX5, GJC1, TSSK3, RBM12, HSD11B2, POLR3D, RDX, RPE, INHA, LRRC25, ZNF646, FGD6, DDX20,
HNRNPU, RPL10A, SLC6A2, SNTG1, GNB1L, NSUN2, ZNF513, VLDLR, RFC4, KDM5B, ADSS2, APOBEC3B, RIPK1, PLA2G2D, TMEM80, UPF1, DBNDD2, OR52I2, SDF4, NDEL1, ACTR1B, SUMO3, GALNT14, SKA3, COA5,
LYPD1, IPMK, ATP5F1C, DENND5B, E2F7, CATSPERZ, SLC35F5, NCOR1, SMTNL2, RFC1, ATPAF2, RNF44, CENPL, GPR137C, IAH1, PPP3CB, FOXO3, SNAI3, IGSF8, OTOP2, NEFH, GDPGP1, APBB2, CTNNAL1, STAT5B,
H2AJ, NAE1, STOML1, FRYL, USP22, PAM, PRRC1, CINP, SREBF1, SOCS3, KMT5B, DNAAF2, IL6R, IARS1, DHX9, ETF1, SRRM1, DCK, GTF2F1, PMPCB, C1QBP, PRDX1, IHH, UCK1, CABIN1,
ACOT4, H3C4, SEBOX, OCLN, SLC35B1, HOXC12, TRA2A, HAS3, SWAP70, EMC8, SHFL, HTR7, ZNF394, H3C3, HOXA11, H2AC14, PRPH, PERP, RAD54B, RARB, H4C2, CAAP1, RND2, TKT, CELF1,
ZNF385B, CDC7, TFDP1, ZSWIM4, ZNF219, LIPE, LSM11, SS18, UNC50, PSD, DNAI4, POLR1E, WEE1, GPATCH3, FBXL15, SCAND1, NUCLEOLIN, PIGL, COG4, CTPS1, PPL, COL4A1, CISD1, KIT, HMGA1,
BMP1, LYRM2, PIK3R2, SIN3A, NKD2, KRT6A, PYCR2, GPS1, SKIC2, ZNF451, IPO11, CLCA2, BICD2, LARGE1, TTC9, RIOK3, DDX46, MRPL52, SSTR2, RNF26, GOT1, TAC4, RER1, ARPC5, RAB9B,
USP39, PTPRU, FSTL1, SS18L1, ATOX1, UST, EAF2, PSMA7, H2BC13, GOLPH3, NAPRT, RPS15A, PSPH, RPL14, PXMP2, MTCH2, ANKRD10, UNC5B, TWSG1, PCDHGA11, SAP30, CCNE2, SMARCE1, C1QTNF3, CHML,
ICAM5, GNAS, PHLDA3, CACNA2D3, FOXC2, SLC2A1, GID4, ADAMTS20, TYR, MAP6D1, DOLK, DLL1, WDHD1, DNAJC16, ATP13A1, GALR3, ZPBP2, USP13, ANKRD33B, CRTC1, TPCN2, PITX1, FADS6, ALDH1L2, C1QL1,
KCNN2, FAM110B, GLUL, SMYD4, CIDEB, FEM1B, TIAM2, MAN2A1, EIF3A, XRCC2, CRTAP, TMEM50A, CAMK2G, SLC25A1, UBFD1, BIRC6, H4C1, CNOT3, MARS1, CREB3L3, HMGN2, SNRPB, RFFL, SLC35D4, MIPEP,
ANKRD13C, DEAF1, KCNC3, ANKRD49, ZBTB5, SRD5A1, SNU13, PDPR, KDM2A, ONECUT3, INSIG2, ZFYVE28, ZFYVE16, PARD3, MFN1, PDZD8, CGAS, CASR, MTO1, VTN, PGP, ZMIZ1, SERBP1, SALL1, VPS4B,
TICRR, STAT1
